Organism: Homo sapiens
Source: MSigDB C2, Enrichment Map gene sets

Genes (6):
PRKAG1, RHOA, LPAR1, LPAR3, PRKACG, LPAR2

Pathway: BIOCARTA_AKAP13_PATHWAY
